LINC00707
Homo sapiens, miEAA, NPInter mature

microRNAs (4):
- hsa-miR-6893-3p
- hsa-miR-6866-3p
- hsa-miR-370-3p
- hsa-miR-188-3p
